Disease: Blood in stool
Species: Homo sapiens
Database: DisGeNET, all sources
UMLS: C1321898
Class: Sign or Symptom

Score below 0.1, mostly text-mined (13):
- KLK3 (kallikrein related peptidase 3)
- CRP (C-reactive protein)
- PLAG1 (PLAG1 zinc finger)
- PROS1 (protein S)
- NPEPPS (aminopeptidase puromycin sensitive)
- PSAT1 (phosphoserine aminotransferase 1)
- APC (APC regulator of Wnt signaling pathway)
- IL6 (interleukin 6)
- MATN1 (matrilin 1)
- TNF (tumor necrosis factor)
- TP53 (tumor protein p53)
- WAS (WASP actin nucleation promoting factor)
- ACAD8 (acyl-CoA dehydrogenase family member 8)
